# COL4A1 or COL4A2-related cerebral small vessel disease

Organism: Homo sapiens
Source: GenCC gene-disease validity submissions

Genes (1):
- COL4A2 (collagen type IV alpha 2 chain): moderate (autosomal dominant, Illumina) PMID:17179069 PMID:22209246

Identifier: MONDO:0018788
